# buccal cavity

Organism: Caenorhabditis elegans
Source: Alliance of Genome Resources curated wild-type expression

cuticle-lined lumenal region surrounded by pharyngeal epithelium, situated at the anterior end of pharynx.

Genes expressed here (7):
- abu-14 (Activated in Blocked Unfolded protein response): (L4 larva Ce, in situ reporter) PMID:25361578; (adult Ce, in situ reporter) PMID:25361578; 1 more
- egl-26 (Egg-laying defective protein 26): (Nematoda Life Stage, in situ reporter) PMID:11784109
- ida-1 (Receptor-type tyrosine-protein phosphatase-like ida-1): (Nematoda Life Stage, immunohistochemistry) PMID:15180830
- lap-1 (Leucine aminopeptidase 1): (Nematoda Life Stage, in situ reporter) PMID:11295176
- unc-59 (Septin): (Nematoda Life Stage, expression assay) PMID:32550451
- unc-71 (Disintegrin and metalloproteinase domain-containing protein unc-71): (Nematoda Life Stage, immunohistochemistry) PMID:8970152; (Nematoda Life Stage, RNA in situ) PMID:8970152
- ZK899.2 (DUF7802 domain-containing protein): (Nematoda Life Stage, RNA in situ) PMID:7581456

Identifier: WBbt:0005255
Parent terms: is a extracellular component; part of alimentary system; part of stoma
